Organism: Caenorhabditis elegans
Source: WormEnrichr library Anatomic Associations WormBase 2018
Set type: genes associated with an anatomical structure

Genes (20):
lit-1, ref-1, hlh-25, wee-1.1, mom-2, scc-1, sun-1, mes-3, sdz-33, sdz-4, inx-3, hlh-27, hlh-29, sdz-36, hlh-26, nhr-2, plp-1, mrg-1, ten-1, ceh-13

Gene list: ABplp(WBbt:0006279)
